Organism: Homo sapiens
Source: miEAA, miRTarBase mature

microRNAs (1):
- hsa-miR-335-5p

microRNA set: TRPC5OS
